# regulation of endodeoxyribonuclease activity (GO:0032071)

Organism: Rattus norvegicus
Source: miEAA, GO Annotations indirect mature

microRNAs (6):
- rno-miR-93-5p
- rno-miR-140-5p
- rno-miR-34a-5p
- rno-miR-200a-3p
- rno-miR-9a-5p
- rno-miR-138-5p
